Organism: Homo sapiens
Source: DSigDB
Evidence: PubChem bioassay activity

Targets (2):
- CYP3A4 (cytochrome P450 family 3 subfamily A member 4): Potency 15.8489 uM
- GAPDH (glyceraldehyde-3-phosphate dehydrogenase)

Compound: 518-75-2
